azole transmembrane transporter activity (GO:1901474)
Homo sapiens, miEAA, GO Annotations indirect mature

microRNAs (103):
- hsa-miR-5047
- hsa-miR-7156-3p
- hsa-miR-6131
- hsa-miR-1301-3p
- hsa-miR-4802-3p
- hsa-miR-1245b-3p
- hsa-miR-520h
- hsa-miR-640
- hsa-miR-520c-3p
- hsa-miR-619-5p
- hsa-miR-378a-5p
- hsa-miR-6848-3p
- hsa-miR-1976
- hsa-miR-302c-3p
- hsa-miR-1261
- hsa-miR-1193
- hsa-miR-4703-3p
- hsa-miR-497-3p
- hsa-miR-6727-3p
- hsa-miR-371a-5p
- hsa-miR-4279
- hsa-miR-122-3p
- hsa-miR-208b-5p
- hsa-miR-3663-5p
- hsa-miR-4709-5p
- hsa-miR-432-3p
- hsa-miR-106a-3p
- hsa-miR-373-3p
- hsa-miR-4731-5p
- hsa-miR-186-5p
- hsa-miR-6782-3p
- hsa-miR-544a
- hsa-miR-20a-5p
- hsa-miR-450b-5p
- hsa-miR-6807-5p
- hsa-miR-548t-3p
- hsa-miR-4705
- hsa-miR-4719
- hsa-miR-520e-3p
- hsa-miR-5089-5p
- hsa-miR-4485-5p
- hsa-miR-4790-3p
- hsa-miR-4722-3p
- hsa-miR-512-3p
- hsa-miR-372-5p
- hsa-miR-302d-3p
- hsa-miR-6506-5p
- hsa-miR-5683
- hsa-miR-5589-5p
- hsa-miR-520g-3p
- hsa-miR-302b-3p
- hsa-miR-93-5p
- hsa-miR-103a-3p
- hsa-miR-4275
- hsa-miR-4793-3p
- hsa-miR-4789-5p
- hsa-miR-421
- hsa-miR-6747-3p
- hsa-miR-526b-3p
- hsa-miR-372-3p
- hsa-miR-490-5p
- hsa-miR-548ap-3p
- hsa-miR-1225-5p
- hsa-miR-26b-5p
- hsa-miR-17-5p
- hsa-miR-373-5p
- hsa-miR-1224-3p
- hsa-miR-520a-3p
- hsa-miR-5197-5p
- hsa-miR-6843-3p
- hsa-miR-433-3p
- hsa-miR-6516-5p
- hsa-miR-4506
- hsa-miR-3121-5p
- hsa-miR-520b-3p
- hsa-miR-4801
- hsa-miR-4470
- hsa-miR-3130-3p
- hsa-miR-302e
- hsa-miR-4731-3p
- hsa-miR-302a-3p
- hsa-miR-106b-5p
- hsa-miR-3194-5p
- hsa-miR-1244
- hsa-miR-3133
- hsa-miR-1281
- hsa-miR-20b-5p
- hsa-miR-616-5p
- hsa-miR-371b-5p
- hsa-miR-107
- hsa-miR-3682-5p
- hsa-miR-548aa
- hsa-miR-6849-3p
- hsa-miR-208a-5p
- hsa-miR-6778-3p
- hsa-miR-6821-3p
- hsa-miR-6862-5p
- hsa-miR-106a-5p
- hsa-miR-519d-3p
- hsa-miR-767-5p
- hsa-miR-520d-3p
- hsa-miR-6790-3p
- hsa-miR-4253
